Gene list: hells
Species: Homo sapiens
Database: Harmonizome dataset GeneRIF Biological Term Annotations
Description: helicase, lymphoid-specific. This gene encodes a lymphoid-specific helicase. Other helicases function in processes involving DNA strand separation, including replication, repair, recombination, and transcription. This protein is thought to be involved with cellular proliferation and may play a role in leukemogenesis. Alternatively spliced transcript variants encoding different isoforms have been identified. [provided by RefSeq, Jan 2014] (NCBI Entrez Gene Database, 3070)
Set type: biological term
Association: gene-biological term associations from literature-supported statements describing functions of genes
Measurement: association by literature curation

Genes (4):
- CEP55 (centrosomal protein 55)
- E2F3 (E2F transcription factor 3)
- FOXM1 (forkhead box M1)
- HELLS (helicase, lymphoid specific)
